Organism: Candida albicans SC5314
Source: Gene Ontology annotations
Aspect: molecular function
Evidence codes: IBA biological aspect of ancestor; IDA direct assay; IEA electronic annotation; IGI genetic interaction; IMP mutant phenotype; ISA sequence alignment

Genes annotated directly (16):
- ASK1 (Ask1p): contributes to, ISA PMID:21549601
- CAALFM_C111250WA (microtubule-binding protein): enables, IEA
- CAALFM_C201730WA (kinetochore-associated Ndc80 complex subunit): contributes to, IBA
- DAD1 (Dad1p): contributes to, ISA PMID:21549601
- DAD2 (Dad2p): contributes to, IMP PMID:37793775; ISA PMID:21549601
- DAD3 (Dad3p): contributes to, ISA PMID:21549601
- DAD4 (Dad4p): contributes to, ISA PMID:21549601
- DAM1 (Dam1p): contributes to, ISA PMID:21549601
- DUO1 (Duo1p): contributes to, ISA PMID:21549601
- HSK3 (Hsk3p): contributes to, ISA PMID:21549601
- KEM1 (chromatin-binding exonuclease): enables, IGI with SGD:S000003141 PMID:15183877
- KIP1 (Kip1p): enables, IEA
- KIP3 (tubulin-dependent ATPase): enables, IDA PMID:40907488; IEA; IBA
- RAT1 (ssRNA exonuclease): enables, IGI with SGD:S000003141 PMID:15183877
- SPC19 (Spc19p): contributes to, ISA PMID:21549601
- SPC34 (Spc34p): contributes to, ISA PMID:21549601

Genes annotated directly: enables, IEA; IBA (4):
KIP2, KIP4, CAALFM_C102100WA, CAALFM_CR01070WA

Genes annotated directly: enables, IBA (6):
ASE1 CAALFM_C107360WA DNM1 KAR3 MGM1 VPS1

Further genes annotated to more specific terms (4):
- CAALFM_C307770CA (uncharacterized protein)
- SPC97
- SPC98 (Spc98p)
- STU2

GO term: microtubule binding
Binding to a microtubule, a filament composed of tubulin monomers.
Identifier: GO:0008017
Parent terms: is a tubulin binding
Child terms with annotated genes: microtubule plus-end binding (6); microtubule minus-end binding (2); microtubule lateral binding (1)
